negative regulation of cytoplasmic translational initiation
Candida parapsilosis CDC317, Gene Ontology annotations

Any process that stops, prevents or reduces the frequency, rate or extent of cytoplasmic translational initiation.

Identifier: GO:1904689
Synonyms: down regulation of cytoplasmic translational initiation; down-regulation of cytoplasmic translational initiation; downregulation of cytoplasmic translational initiation
Parent terms: is a negative regulation of translational initiation; is a regulation of cytoplasmic translational initiation
Regulates: negatively regulates cytoplasmic translational initiation
Child terms with annotated genes: negative regulation of cytoplasmic translational initiation in response to stress (3)
Aspect: biological process
Evidence codes: IEA electronic annotation

Genes annotated directly (2):
- GCN2 (serine/threonine-protein kinase): acts upstream of or within, IEA
- GCN1 (Gcn1p): acts upstream of or within, IEA

Further genes annotated to more specific terms (2):
- DED1 (DEAD-box ATP-dependent RNA helicase)
- HOG1 (mitogen-activated protein kinase)
